Disease: complex cortical dysplasia with other brain malformations 13
Species: Rattus norvegicus
Database: Rat Genome Database disease ontology annotations
Description: A complex cortical dysplasia with other brain malformations characterized by global developmental delay with impaired intellectual development that has material basis in heterozygous mutation in the DYNC1H1 gene on chromosome 14q32.31.
Identifier: DOID:0070043
Synonyms: autosomal dominant intellectual developmental disorder 13; autosomal dominant mental retardation 13; autosomal dominant mental retardation 13, with neuronal migration defects; autosomal dominant mental retardation with neuronal migration defects; autosomal dominant non-syndromic intellectual disability 13; CDCBM13
Parent terms: is a autosomal dominant disease; is a complex cortical dysplasia with other brain malformations
Evidence codes: ISO sequence orthology

Genes annotated directly (3):
- Dync1h1 (dynein cytoplasmic 1 heavy chain 1): ISO from OMIM; ISO from ClinVar PMID:18414213; ISO from ClinVar PMID:10862709; 1 more
- Hivep2 (HIVEP zinc finger 2): ISO from ClinVar PMID:25741868
- Med13 (mediator complex subunit 13): ISO from ClinVar PMID:25741868
